HP_DECREASED_MEMORY_T_CELL_PROPORTION
Homo sapiens, MSigDB 2026.2.Hs, Human Phenotype Ontology

Decreased memory T cell proportion. An abnormally reduced proportion of memory T cells compared to the total number of T cells in the blood. [PMID:8450264]

Exact source: HP:0032183

Members (10):
IRF1, BCL10, KMT2D, ITPR3, PIK3CG, TCF3, AK2, RNF31, KDM6A, IL27RA
